Organism: Caenorhabditis elegans
Source: Alliance of Genome Resources disease annotations
Evidence codes: IEA electronic annotation

Associated genes (1):
- atx-2 (Ataxin-2 homolog;Sm domain-containing protein): implicated via orthology, IEA based on ATXN2 (Hsa), Atx2 (Dme), Atxn2 (Mmu)

Disease: spinocerebellar ataxia 2
An autosomal dominant cerebellar ataxia that is characterized by ataxia, bulbar palsy, peripheral neuropathy chorea and muscle atrophy, has material basis in mutation in the ATXN2 gene.
Identifier: DOID:0050955
Synonyms: olivopontocerebellar atrophy 2; olivopontocerebellar atrophy, Holguin type; olivopontocerebellar atrophy II; OPCA2; SCA2; spinocerebellar ataxia, Cuban type
Parent terms: is a autosomal dominant cerebellar ataxia; is a olivopontocerebellar atrophy
